Organism: Danio rerio
Source: Alliance of Genome Resources curated wild-type expression
Aspect: zebrafish anatomy

Genes expressed here (56):
- aldh7a1 (aldehyde dehydrogenase 7 family, member A1): (Adult, RNA-seq) PMID:34083748
- asah1b (N-acylsphingosine amidohydrolase 1b): (Adult, RNA-seq) PMID:34083748
- bmp8a: (Adult, RT-PCR) PMID:36979489
- chd2 (chromodomain helicase DNA binding protein 2): (Adult, RNA-seq) PMID:34083748
- col10a1a (collagen, type X, alpha 1a): (Larval:Days 14-20, RT-PCR) PMID:36659403; (Juvenile:Days 30-44, RT-PCR) PMID:36659403
- col15a1b (collagen, type XV, alpha 1b): (Juvenile:Days 30-44, RT-PCR) PMID:36659403; (Larval:Days 14-20, RT-PCR) PMID:36659403
- col1a1a (collagen, type I, alpha 1a): (Juvenile:Days 30-44, RT-PCR) PMID:36659403; (Adult, RT-PCR) PMID:36979489; 1 more
- col1a1b (collagen, type I, alpha 1b): (Juvenile:Days 30-44, RT-PCR) PMID:36659403; (Larval:Days 14-20, RT-PCR) PMID:36659403
- col1a2 (collagen, type I, alpha 2): (Larval:Days 14-20, RT-PCR) PMID:36659403; (Juvenile:Days 30-44, RT-PCR) PMID:36659403
- col27a1a (collagen, type XXVII, alpha 1a): (Juvenile:Days 30-44, RT-PCR) PMID:36659403; (Larval:Days 14-20, RT-PCR) PMID:36659403
- col27a1b (collagen, type XXVII, alpha 1b): (Larval:Days 14-20, RT-PCR) PMID:36659403; (Juvenile:Days 30-44, RT-PCR) PMID:36659403
- col2a1a (collagen, type II, alpha 1a): (Larval:Days 14-20, RT-PCR) PMID:36659403; (Juvenile:Days 30-44, RT-PCR) PMID:36659403
- col2a1b (collagen, type II, alpha 1b): (Juvenile:Days 30-44, RT-PCR) PMID:36659403; (Larval:Days 14-20, RT-PCR) PMID:36659403
- col8a1b (collagen, type VIII, alpha 1b): (Larval:Days 14-20, RT-PCR) PMID:36659403; (Juvenile:Days 30-44, RT-PCR) PMID:36659403
- col8a2 (collagen, type VIII, alpha 2): (Juvenile:Days 30-44, RT-PCR) PMID:36659403; (Larval:Days 14-20, RT-PCR) PMID:36659403
- col9a1a (collagen, type IX, alpha 1a): (Juvenile:Days 30-44, RT-PCR) PMID:36659403; (Larval:Days 14-20, RT-PCR) PMID:36659403
- col9a1b (collagen, type IX, alpha 1b): (Larval:Days 14-20, RT-PCR) PMID:36659403; (Juvenile:Days 30-44, RT-PCR) PMID:36659403
- col9a2 (collagen type IX alpha 2 chain): (Larval:Days 14-20, RT-PCR) PMID:36659403; (Juvenile:Days 30-44, RT-PCR) PMID:36659403
- ctsk (cathepsin K): (Adult, RT-PCR) PMID:32686823
- eef1a2 (eukaryotic translation elongation factor 1 alpha 2): (Adult, RNA-seq) PMID:34083748
- fgfr3 (fibroblast growth factor receptor 3): (Adult, RT-PCR) PMID:36979489
- foxr1 (forkhead box R1): (Adult, expression assay) PMID:30155373
- gdf6a (growth differentiation factor 6a): (Adult, RT-PCR) PMID:36979489
- gh1 (growth hormone 1): (Juvenile:Days 30-44, RT-PCR) PMID:36659403
- gnao1a (G protein subunit alpha o1a): (Adult, RNA-seq) PMID:34083748
- hnrnpub (heterogeneous nuclear ribonucleoprotein Ub): (Adult, RNA-seq) PMID:34083748
- igf1 (insulin like growth factor 1): (Juvenile:Days 30-44, RT-PCR) PMID:36659403
- il11a (interleukin 11a): (Juvenile:Days 30-44, RT-PCR) PMID:36659403
- il11b (interleukin 11b): (Juvenile:Days 30-44, RT-PCR) PMID:36659403
- il1b (interleukin 1, beta): (Juvenile:Days 30-44, RT-PCR) PMID:36659403
- il22 (interleukin 22): (Juvenile:Days 30-44, RT-PCR) PMID:36659403
- il26 (interleukin 26): (Juvenile:Days 30-44, RT-PCR) PMID:36659403
- il34 (interleukin 34): (Juvenile:Days 30-44, RT-PCR) PMID:36659403
- il4 (interleukin 4): (Juvenile:Days 30-44, RT-PCR) PMID:36659403
- il6 (interleukin 6 (interferon, beta 2)): (Juvenile:Days 30-44, RT-PCR) PMID:36659403
- mmp9 (matrix metallopeptidase 9): (Adult, RT-PCR) PMID:32686823
- nfatc1 (nuclear factor of activated T cells 1): (Adult, RT-PCR) PMID:32686823
- pafah1b1a (platelet-activating factor acetylhydrolase 1b, regulatory subunit 1a): (Adult, RNA-seq) PMID:34083748
- pafah1b1b (platelet-activating factor acetylhydrolase 1b, regulatory subunit 1b): (Adult, RNA-seq) PMID:34083748
- pappa2 (pappalysin 2): (Adult, RT-PCR) PMID:25236600
- pomca (proopiomelanocortin a): (Juvenile:Days 30-44, RT-PCR) PMID:36659403
- prrx1a (paired related homeobox 1a): (Adult, expression assay) PMID:24486528
- pth1r (parathyroid hormone 1 receptor): (Adult, RT-PCR) PMID:25872007
- pth2ra (parathyroid hormone 2 receptor a): (Adult, RT-PCR) PMID:25872007
- pth3r (parathyroid hormone 3 receptor): (Adult, RT-PCR) PMID:25872007
- runx2a (RUNX family transcription factor 2a): (Adult, RT-PCR) PMID:32686823
- runx2b (RUNX family transcription factor 2b): (Adult, RT-PCR) PMID:32686823
- scn8ab (sodium channel, voltage gated, type VIII, alpha subunit b): (Adult, RNA-seq) PMID:34083748
- sik1 (salt-inducible kinase 1): (Adult, RNA-seq) PMID:34083748
- slc2a1b (solute carrier family 2 member 1b): (Adult, RNA-seq) PMID:34083748
- sptan1 (spectrin alpha, non-erythrocytic 1): (Adult, RNA-seq) PMID:34083748
- stat3 (signal transducer and activator of transcription 3 (acute-phase response factor)): (Juvenile:Days 30-44, RT-PCR) PMID:36659403
- stxbp1b (syntaxin binding protein 1b): (Adult, RNA-seq) PMID:34083748
- tgfb2 (transforming growth factor, beta 2): (Juvenile:Days 30-44, RT-PCR) PMID:36659403
- tgfb3 (transforming growth factor, beta 3): (Juvenile:Days 30-44, RT-PCR) PMID:36659403
- traf6 (TNF receptor-associated factor 6): (Adult, RT-PCR) PMID:31262711

Structure: bone tissue
Skeletal tissue with a collagen-rich extracellular matrix vascularized, mineralized with hydroxyapatite and typically including osteocytes located in lacunae that communicate with one another by cell processes (in canaliculi). Bone is deposited by osteoblasts.
Identifier: ZFA:0005621
Parent terms: is a skeletal tissue
